GO term: stilbene catabolic process
Species: Macaca mulatta
Database: Gene Ontology annotations
Description: The chemical reactions and pathways resulting in the breakdown of stilbenes, a class of polyketide compounds formed from cinnamic acid and three molecules of malonyl CoA.
Identifier: GO:0046272
Synonyms: stilbene breakdown; stilbene catabolism; stilbene degradation
Parent terms: is a benzene-containing compound metabolic process; is a olefinic compound catabolic process
Aspect: biological process
Evidence codes: IEA electronic annotation

Genes annotated directly (1):
- EPHX2 (epoxide hydrolase 2): involved in, IEA
